Organism: Schizosaccharomyces pombe
Source: PomBase single-locus phenotype annotations

Genes whose perturbation gives this phenotype (3):
- rga3 (Rho-type GTPase-activating protein Rga3): rga3-R816G (amino_acid_mutation, Not assayed or wild type, Enzyme assay data) PMID:30279276
- rga4 (Rho-type GTPase-activating protein Rga4): rga4-R783G (amino_acid_mutation, Not assayed or wild type, Enzyme assay data) PMID:30279276
- rga6 (Rho-type GTPase-activating protein Rga6): rga6-R354G (amino_acid_mutation, Not assayed or wild type, Enzyme assay data) PMID:30279276

Phenotype: decreased GTPase activator activity
A molecular function phenotype in which the activity of a GTPase activator is decreased.
Identifier: FYPO:0007707
Synonyms: decreased GAP activity; reduced GTPase activator activity
Parent terms: is a catalytic activity regulator phenotype
